Left ventricular noncompaction
Homo sapiens, DisGeNET, all sources

UMLS: C1960469
Class: Disease or Syndrome

Score 0.3 or more (14):
- MYH7 (myosin heavy chain 7)
- MYBPC3 (myosin binding protein C3)
- ACTC1 (actin alpha cardiac muscle 1)
- LMNA (lamin A/C)
- PRDM16 (PR/SET domain 16)
- DTNA (dystrobrevin alpha)
- MIB1 (MIB E3 ubiquitin protein ligase 1)
- TNNT2 (troponin T2, cardiac type)
- TPM1 (tropomyosin 1)
- LDB3 (LIM domain binding 3)
- PLEKHM2 (pleckstrin homology and RUN domain containing M2)
- PKP2 (plakophilin 2)
- MYH7B (myosin heavy chain 7B)
- MIB2 (MIB E3 ubiquitin protein ligase 2)

Score 0.1 to 0.3 (11):
- YWHAE (tyrosine 3-monooxygenase/tryptophan 5-monooxygenase activation protein epsilon)
- SLC39A8 (solute carrier family 39 member 8)
- SCN5A (sodium voltage-gated channel alpha subunit 5)
- NONO (non-POU domain containing octamer binding)
- MIPEP (mitochondrial intermediate peptidase)
- SDHA (succinate dehydrogenase complex flavoprotein subunit A)
- SDHD (succinate dehydrogenase complex subunit D)
- VCL (vinculin)
- TRIM8 (tripartite motif containing 8)
- COA6 (cytochrome c oxidase assembly factor 6)
- SDHAF1 (succinate dehydrogenase complex assembly factor 1)

Score below 0.1, mostly text-mined (10):
- TAFAZZIN (tafazzin, phospholipid-lysophospholipid transacylase)
- HCN4 (hyperpolarization activated cyclic nucleotide gated potassium channel 4)
- ACTB (actin beta)
- DMD (dystrophin)
- EMD (emerin)
- KCNQ1 (potassium voltage-gated channel subfamily Q member 1)
- RYR2 (ryanodine receptor 2)
- SKI (SKI proto-oncogene)
- TTN (titin)
- NNT (nicotinamide nucleotide transhydrogenase)
